# cellular pigment accumulation

Organism: Homo sapiens
Source: Gene Ontology annotations
Aspect: biological process
Evidence codes: ISS sequence or structural similarity

The aggregation of coloring matter in a particular location in a cell, occurring in response to some external stimulus.

Genes annotated directly (2):
- SHROOM2 (shroom family member 2): involved in, ISS
- SHROOM3 (shroom family member 3): involved in, ISS

Further genes annotated to more specific terms (11):
ANKRD27, AP1G1, AP1M1, AP3D1, BLOC1S3, BLOC1S5, BLOC1S6, CD63, OCA2, RAB32, RAB38

Identifier: GO:0043482
Parent terms: is a cellular pigmentation; is a pigment accumulation; is a cellular response to stimulus
Child terms with annotated genes: pigment granule maturation (11)
